# rostral migratory stream

Organism: Mus musculus
Source: Alliance of Genome Resources curated wild-type expression
Aspect: anatomical structure

Genes expressed here (105):
- Ackr3 (atypical chemokine receptor 3): (TS27, RNA in situ) PMID:20681075
- Ankrd6 (ankyrin repeat domain 6): (TS28, RNA in situ) PMID:12203740
- Aspm (abnormal spindle microtubule assembly): (TS28, RNA in situ) PMID:12355089
- Atoh1 (atonal bHLH transcription factor 1): (TS24, knock-in reporter) PMID:28729444; (TS27, knock-in reporter) PMID:28729444
- Boc (BOC cell adhesion associated, oncogene regulated): (TS24, RNA in situ) PMID:11891987
- Calb2 (calbindin 2): (TS28, immunohistochemistry) PMID:28687665
- Camk1 (calcium/calmodulin-dependent protein kinase I): (TS28, RNA in situ) PMID:17056143
- Cbx2 (chromobox 2): (TS27, RNA in situ) PMID:16786585; (TS26, RNA in situ) PMID:16786585
- Cbx8 (chromobox 8): (TS26, RNA in situ) PMID:16786585; (TS27, RNA in situ) PMID:16786585
- Ccnd2 (cyclin D2): (TS27, immunohistochemistry) PMID:16627858
- Cdca3 (cell division cycle associated 3): (TS28, RNA in situ) PMID:24154525
- Celsr3 (cadherin, EGF LAG seven-pass G-type receptor 3): (TS28, RNA in situ) PMID:16487141; (TS27, RNA in situ) PMID:16487141
- Chd2 (chromodomain helicase DNA binding protein 2): (TS28, RNA in situ) PMID:30277262
- Chd7 (chromodomain helicase DNA binding protein 7): (TS28, RNA in situ) PMID:30277262
- Chd8 (chromodomain helicase DNA binding protein 8): (TS28, RNA in situ) PMID:30277262
- Chst11 (carbohydrate sulfotransferase 11): (TS28, RNA in situ) PMID:18079434
- Chst14 (carbohydrate sulfotransferase 14): (TS28, RNA in situ) PMID:18079434
- Chst3 (carbohydrate sulfotransferase 3): (TS28, RNA in situ) PMID:18079434
- Chst7 (carbohydrate sulfotransferase 7): (TS28, RNA in situ) PMID:18079434
- Crb1 (crumbs family member 1, photoreceptor morphogenesis associated): (TS28, RNA in situ) PMID:11744384
- Dcx (doublecortin): (TS28, RNA in situ) PMID:14550532; (TS28, RNA in situ) PMID:24154525; 8 more
- Dlx2 (distal-less homeobox 2): (TS28, knock-in reporter) PMID:12902388; (TS28, RNA in situ) PMID:24952961
- Dmrta2 (doublesex and mab-3 related transcription factor like family A2): (TS26, RNA in situ) PMID:41630050
- Dnmt3b (DNA methyltransferase 3B): (TS25, immunohistochemistry) PMID:16288735
- Dvl1 (dishevelled segment polarity protein 1): (TS28, RNA in situ) PMID:16487141
- Dvl2 (dishevelled segment polarity protein 2): (TS27, RNA in situ) PMID:16487141; (TS28, RNA in situ) PMID:16487141
- Dvl3 (dishevelled segment polarity protein 3): (TS28, RNA in situ) PMID:16487141
- Efna5 (ephrin A5): (TS26, immunohistochemistry) PMID:20738842
- Egfr (epidermal growth factor receptor): (TS24, immunohistochemistry) PMID:11684657
- Etv1 (ets variant 1): (TS24, RNA in situ) PMID:21368052
- Ezr (ezrin): (TS26, RNA in situ) PMID:15465499; (TS28, immunohistochemistry) PMID:23229862; 2 more
- Fgf15 (fibroblast growth factor 15): (TS27, RNA in situ) PMID:12915315
- Foxj1 (forkhead box J1): (TS28, immunohistochemistry) PMID:21697387; (TS28, RNA in situ) PMID:21697387
- Fzd3 (frizzled class receptor 3): (TS28, RNA in situ) PMID:16487141; (TS27, RNA in situ) PMID:16487141
- Gad1 (glutamate decarboxylase 1): (TS28, knock-in reporter) PMID:22886731; (TS28, knock-in reporter) PMID:21561989
- Gfap (glial fibrillary acidic protein): (TS28, immunohistochemistry) PMID:28687665; (TS28, immunohistochemistry) PMID:23229862; 5 more
- Gpc4 (glypican 4): (TS27, RNA in situ) PMID:22761013
- H2ac25 (H2A clustered histone 25): (TS28, RNA in situ) PMID:24154525
- Hdac1 (histone deacetylase 1): (TS28, immunohistochemistry) PMID:18651664
- Hdac2 (histone deacetylase 2): (TS28, immunohistochemistry) PMID:18651664
- Helt (helt bHLH transcription factor): (TS25, RNA in situ) PMID:15071116; (TS28, RNA in situ) PMID:15071116
- Inka2 (inka box actin regulator 2): (TS24, RNA in situ) PMID:26292052
- Insm1 (insulinoma-associated 1): (TS28, RNA in situ) PMID:18205207
- Itga1 (integrin alpha 1): (TS27, immunohistochemistry) PMID:11978833
- Itgav (integrin alpha V): (TS28, immunohistochemistry) PMID:11978833
- Itgb1 (integrin beta 1 (fibronectin receptor beta)): (TS27, immunohistochemistry) PMID:11978833
- Itgb6 (integrin beta 6): (TS28, immunohistochemistry) PMID:11978833
- Itgb8 (integrin beta 8): (TS27, immunohistochemistry) PMID:11978833
- Lama5 (laminin, alpha 5): (TS26, immunohistochemistry) PMID:11978833
- Melk (maternal embryonic leucine zipper kinase): (TS28, RNA in situ) PMID:16061694
- Mgat5b (mannoside acetylglucosaminyltransferase 5, isoenzyme B): (TS28, RNA in situ) PMID:22715095
- Mir9-2hg (Mir9-2 host gene): (TS28, RNA in situ) PMID:25209608; (TS24, RNA in situ) PMID:25209608
- Mki67 (antigen identified by monoclonal antibody Ki 67): (TS28, RNA in situ) PMID:24154525; (TS28, immunohistochemistry) PMID:18205207
- Mmp24 (matrix metallopeptidase 24): (TS28, immunohistochemistry) PMID:11714638; (TS28, RNA in situ) PMID:11714638
- Msn (moesin): (TS28, RNA in situ) PMID:23229862
- Nav1 (neuron navigator 1): (TS28, RNA in situ) PMID:15797708
- Ncam1 (neural cell adhesion molecule 1): (TS28, immunohistochemistry) PMID:20881139; (TS28, immunohistochemistry) PMID:28687665; 3 more
- Nefm (neurofilament, medium polypeptide): (TS24, immunohistochemistry) PMID:18260139; (TS27, immunohistochemistry) PMID:18260139
- Neo1 (neogenin): (TS27, immunohistochemistry) PMID:11978833
- Nes (nestin): (TS28, immunohistochemistry) PMID:18366138
- Nfia (nuclear factor I/A): (TS28, immunohistochemistry) PMID:22886731; (TS27, immunohistochemistry) PMID:22886731
- Nfib (nuclear factor I/B): (TS28, immunohistochemistry) PMID:22886731
- Ntn1 (netrin 1): (TS27, knock-in reporter) PMID:21545793; (TS28, knock-in reporter) PMID:21545793; 3 more
- Nwd1 (NACHT and WD repeat domain containing 1): (TS28, RNA in situ) PMID:30004576
- Ogdh (oxoglutarate (alpha-ketoglutarate) dehydrogenase (lipoamide)): (TS28, RNA in situ) PMID:16901643
- Pafah1b1 (platelet-activating factor acetylhydrolase, isoform 1b, subunit 1): (TS28, RNA in situ) PMID:22522921
- Pafah1b2 (platelet-activating factor acetylhydrolase, isoform 1b, subunit 2): (TS28, RNA in situ) PMID:22522921
- Pafah1b3 (platelet-activating factor acetylhydrolase, isoform 1b, subunit 3): (TS28, RNA in situ) PMID:22522921
- Pax6 (paired box 6): (TS27, immunohistochemistry) PMID:18260139
- Pcna (proliferating cell nuclear antigen): (TS28, immunohistochemistry) PMID:16061694; (TS28, immunohistochemistry) PMID:18651664; 1 more
- Phactr4 (phosphatase and actin regulator 4): (TS27, RNA in situ) PMID:22766235; (TS28, RNA in situ) PMID:22766235
- Phc2 (polyhomeotic 2): (TS27, RNA in situ) PMID:15580621; (TS28, RNA in situ) PMID:15580621
- Plppr5 (phospholipid phosphatase related 5): (TS28, immunohistochemistry) PMID:35496908
- Plxnb1 (plexin B1): (TS28, RNA in situ) PMID:14534257
- Prc1 (protein regulator of cytokinesis 1): (TS28, RNA in situ) PMID:24154525
- Prex1 (phosphatidylinositol-3,4,5-trisphosphate-dependent Rac exchange factor 1): (TS27, RNA in situ) PMID:15858067; (TS25, RNA in situ) PMID:15858067
- Prickle1 (prickle planar cell polarity protein 1): (TS28, RNA in situ) PMID:16487141
- Prickle2 (prickle planar cell polarity protein 2): (TS28, RNA in situ) PMID:16487141; (TS27, RNA in situ) PMID:16487141
- Rdx (radixin): (TS28, RNA in situ) PMID:23229862
- Rnf2 (ring finger protein 2): (TS27, RNA in situ) PMID:16786585; (TS26, RNA in situ) PMID:16786585
- Sall3 (spalt like transcription factor 3): (TS24, RNA in situ) PMID:18260139
- Sema4f (sema domain, immunoglobulin domain (Ig), TM domain, and short cytoplasmic domain): (TS28, immunohistochemistry) PMID:21945643; (TS28, RNA in situ) PMID:21945643
- Sema6c (sema domain, transmembrane domain (TM), and cytoplasmic domain, (semaphorin) 6C): (TS28, RNA in situ) PMID:17029982
- Shc4 (SHC (Src homology 2 domain containing) family, member 4): (TS24, RNA in situ) PMID:22948967
- Shtn1 (shootin 1): (TS27, immunohistochemistry) PMID:30332643; (TS24, immunohistochemistry) PMID:30332643
- Sin3a (SIN3 transcription regulator family member A): (TS28, RNA in situ) PMID:27399968
- Sox11 (SRY (sex determining region Y)-box 11): (TS28, RNA in situ) PMID:24154525; (TS28, immunohistochemistry) PMID:29973868
- Sox2 (SRY (sex determining region Y)-box 2): (TS28, immunohistochemistry) PMID:18171687
- Sox2ot (SOX2 overlapping transcript (non-protein coding)): (TS28, RNA in situ) PMID:19767420
- Sparc (secreted acidic cysteine rich glycoprotein): (TS28, immunohistochemistry) PMID:18366138
- Tnk2 (tyrosine kinase, non-receptor, 2): (TS26, RNA in situ) PMID:16750431; (TS24, RNA in situ) PMID:16750431; 2 more
- Top2a (topoisomerase (DNA) II alpha): (TS28, RNA in situ) PMID:24154525
- Trnp1 (TMF1-regulated nuclear protein 1): (TS28, immunohistochemistry) PMID:23622239
- Tsc22d4 (Tsc22 domain family, member 4): (TS28, RNA in situ) PMID:15895388
- Tshz1 (teashirt zinc finger family member 1): (TS27, immunohistochemistry) PMID:24487590; (TS28, immunohistochemistry) PMID:24487590; 3 more
- Tspan5 (tetraspanin 5): (TS28, RNA in situ) PMID:11472858
- Ttc8 (tetratricopeptide repeat domain 8): (TS24, immunohistochemistry) PMID:14520415
- Tuba1a (tubulin, alpha 1A): (TS28, RNA in situ) PMID:17584854
- Ust (uronyl-2-sulfotransferase): (TS28, RNA in situ) PMID:18079434
- Vangl1 (VANGL planar cell polarity 1): (TS28, RNA in situ) PMID:16487141
- Vangl2 (VANGL planar cell polarity 2): (TS28, RNA in situ) PMID:16487141; (TS27, RNA in situ) PMID:16487141
- Zbtb20 (zinc finger and BTB domain containing 20): (TS28, immunohistochemistry) PMID:11744704; (TS27, immunohistochemistry) PMID:11744704
- Zfhx2os (zinc finger homeobox 2, opposite strand): (TS28, RNA in situ) PMID:16257534
- Zfp24 (zinc finger protein 24): (TS27, RNA in situ) PMID:19544452
- Zic2 (zinc finger protein of the cerebellum 2): (TS28, immunohistochemistry) PMID:18755297

Identifier: EMAPA:38160
Parent terms: part of telencephalon
